# response to immobilization stress

Organism: Rattus norvegicus
Source: Gene Ontology annotations
Aspect: biological process
Evidence codes: IDA direct assay; IEA electronic annotation; IEP expression pattern; IMP mutant phenotype; ISO sequence orthology

Any process that results in a change in state or activity of a cell or an organism (in terms of movement, secretion, enzyme production, gene expression, etc.) as a result of being rendered immobile.

Genes annotated directly (55):
- Actb (actin, beta): involved in, IEP PMID:23289174
- Actr2 (actin related protein 2): involved in, IEP PMID:22882295
- Agtr1b (angiotensin II receptor, type 1b): involved in, IEP PMID:11979053
- Ank3 (ankyrin 3): involved in, IEP PMID:27824361
- Aoc3 (amine oxidase, copper containing 3): involved in, IMP PMID:11099833
- Atp1a3 (ATPase Na+/K+ transporting subunit alpha 3): acts upstream of or within, ISO
- Brd1 (bromodomain containing 1): involved in, IEP PMID:22341945
- Cers2 (ceramide synthase 2): involved in, IEP PMID:34449011
- Crh (corticotropin releasing hormone): involved in, IEP PMID:9555067
- Crhr1 (corticotropin releasing hormone receptor 1): involved in, IEP PMID:21664419
- Cyp1a1 (cytochrome P450, family 1, subfamily a, polypeptide 1): involved in, IEP PMID:14726153
- Cyp1a2 (cytochrome P450, family 1, subfamily a, polypeptide 2): involved in, IEP PMID:17973897
- Dbh (dopamine beta-hydroxylase): involved in, IEP PMID:19893991
- Ercc1 (ERCC excision repair 1, endonuclease non-catalytic subunit): involved in, IEP PMID:25726146
- Faah (fatty acid amide hydrolase): involved in, IMP PMID:29071769
- Fos (Fos proto-oncogene, AP-1 transcription factor subunit): involved in, IEP PMID:17936518
- Fosl2 (FOS like 2, AP-1 transcription factor subunit): involved in, IEP PMID:17936518
- Gal (galanin and GMAP prepropeptide): involved in, IEP PMID:10350643
- Gltp (glycolipid transfer protein): involved in, IEP PMID:34449011
- Got1 (glutamic-oxaloacetic transaminase 1): involved in, IEP PMID:25451275
- Gpi (glucose-6-phosphate isomerase): involved in, IEP PMID:8927521
- Hdac6 (histone deacetylase 6): involved in, IEP PMID:17316384
- Hnmt (histamine N-methyltransferase): involved in, IEP PMID:10203252
- Il1b (interleukin 1 beta): involved in, IEP PMID:25641164
- Keap1 (Kelch-like ECH-associated protein 1): involved in, IEP PMID:17316384
- Lrp11 (LDL receptor related protein 11): involved in, IEA; ISO
- Myrf (myelin regulatory factor): involved in, IEP PMID:34449011
- Nos2 (nitric oxide synthase 2): involved in, IEP PMID:21986672
- Nr0b1 (nuclear receptor subfamily 0, group B, member 1): acts upstream of or within, ISO
- Ntf3 (neurotrophin 3): involved in, IEP PMID:7568018
- Oprl1 (opioid related nociceptin receptor 1): involved in, IDA PMID:11981590
- Pdyn (prodynorphin): involved in, IEP PMID:15300902
- Penk (proenkephalin): involved in, IEP PMID:15300902
- Phb1 (prohibitin 1): involved in, IEP PMID:15378698
- Pitx3 (paired-like homeodomain 3): involved in, IEP PMID:18951485
- Pnmt (phenylethanolamine-N-methyltransferase): involved in, IEP PMID:17683801
- Pparg (peroxisome proliferator-activated receptor gamma): involved in, IEP PMID:15820709
- Ppp1r15a (protein phosphatase 1, regulatory subunit 15A): involved in, IEP PMID:23644055
- Ppp1r9b (protein phosphatase 1, regulatory subunit 9B): involved in, IEP PMID:22128856
- Ptk2b (protein tyrosine kinase 2 beta): involved in, IEP PMID:12946883
- Ptpn5 (protein tyrosine phosphatase, non-receptor type 5): involved in, IDA PMID:17008368
- Ren (renin): involved in, IEP PMID:7042704
- Slc8a1 (solute carrier family 8 member A1): involved in, IEP PMID:17394575
- Sod2 (superoxide dismutase 2): involved in, IEP PMID:20020182
- Sptlc2 (serine palmitoyltransferase, long chain base subunit 2): involved in, IEP PMID:34449011
- Tff1 (trefoil factor 1): involved in, IEP PMID:15877963
- Tgfb1 (transforming growth factor, beta 1): involved in, IEP PMID:25641164
- Th (tyrosine hydroxylase): involved in, IEP PMID:11858766
- Tnfsf11 (TNF superfamily member 11): involved in, IEP PMID:18380564
- Tph1 (tryptophan hydroxylase 1): involved in, IEP PMID:12153488; IEP PMID:14744469; IEA
- Tph2 (tryptophan hydroxylase 2): involved in, IEP PMID:12153488; IEA
- Ucn2 (urocortin 2): involved in, IEP PMID:12869794
- Ucn3 (urocortin 3): involved in, IEP PMID:16809443
- Ugt8 (UDP glycosyltransferase 8): involved in, IEP PMID:34449011
- Vwf (von Willebrand factor): involved in, IEP PMID:14566072

Shown not to apply (2):
- Crh : involved in, IEP PMID:21787797
- Ucn (urocortin): involved in, ISO

Further genes annotated to more specific terms (6):
Crhbp, Foxo3, Foxo4, Mdm2, Ptger4, Reg1a

Identifier: GO:0035902
Synonyms: response to immobilisation stress
Parent terms: is a response to stress
Child terms with annotated genes: cellular response to immobilization stress (1); response to water-immersion restraint stress (5)
